Organism: Homo sapiens
Source: HGNC gene groups

Members (5):
ACY1, CNDP1, CNDP2, PM20D1, PM20D2

Gene group: M20 metallopeptidases
These genes encode zinc dependent metallopeptidases that require cocatalytic metal ions. References: PMID:27105448, PMID:18550540, PMID:16313167.
Identifier: HGNC group 1443
